Disease: multiple congenital anomalies-hypotonia-seizures syndrome 2
Species: Caenorhabditis elegans
Database: Alliance of Genome Resources disease annotations
Description: A multiple congenital anomalies-hypotonia-seizures syndrome that is characterized by X-linked recessive inheritance of dysmorphic features, neonatal hypotonia, myoclonic seizures and variable abnormalities involving the central nervous, cardiac, and urinary systems that has material basis in mutation in the PIGA gene on chromosome Xp22.
Identifier: DOID:0080139
Synonyms: DEE20; developmental and epileptic encephalopathy 20; early infantile epileptic encephalopathy 20; EIEE20; glycosylphosphatidylinositol biosynthesis defect 4; GPIBD4
Parent terms: is a early infantile epileptic encephalopathy; is a X-linked recessive disease; is a multiple congenital anomalies-hypotonia-seizures syndrome; is a developmental and epileptic encephalopathy
Evidence codes: IEA electronic annotation

Associated genes (1):
- piga-1 (PIGA GPI anchor biosynthesis domain-containing protein): implicated via orthology, IEA based on PIG-A (Dme), PIGA (Hsa)
